choroid fissure
Mus musculus, Alliance of Genome Resources curated wild-type expression

Identifier: EMAPA:17768
Parent terms: part of choroid invagination
Aspect: anatomical structure

Genes expressed here (6):
- Arsg (arylsulfatase G): (TS23, RNA in situ) PMID:21267068
- Bphl (biphenyl hydrolase like): (TS23, RNA in situ) PMID:21267068
- Calml4 (calmodulin-like 4): (TS23, RNA in situ) PMID:21267068
- Emb (embigin): (TS23, RNA in situ) PMID:21267068
- Hacl1 (2-hydroxyacyl-CoA lyase 1): (TS23, RNA in situ) PMID:21267068
- Ugt1a10 (UDP glycosyltransferase 1 family, polypeptide A10): (TS23, RNA in situ) PMID:21267068
